Organism: Homo sapiens
Source: miEAA, miRPathDB KEGG mature

microRNAs (36):
- hsa-miR-125b-5p
- hsa-miR-126-3p
- hsa-miR-127-3p
- hsa-miR-138-5p
- hsa-miR-146a-5p
- hsa-miR-146b-3p
- hsa-miR-148a-3p
- hsa-miR-187-3p
- hsa-miR-196b-5p
- hsa-miR-199a-5p
- hsa-miR-19a-3p
- hsa-miR-203a-3p
- hsa-miR-208b-3p
- hsa-miR-21-5p
- hsa-miR-221-3p
- hsa-miR-224-5p
- hsa-miR-29a-3p
- hsa-miR-29b-3p
- hsa-miR-29c-3p
- hsa-miR-30c-5p
- hsa-miR-3146
- hsa-miR-3173-5p
- hsa-miR-34a-5p
- hsa-miR-3658
- hsa-miR-365a-3p
- hsa-miR-3678-5p
- hsa-miR-422a
- hsa-miR-451a
- hsa-miR-4720-3p
- hsa-miR-574-3p
- hsa-miR-591
- hsa-miR-633
- hsa-miR-662
- hsa-miR-6799-3p
- hsa-miR-7-5p
- hsa-miR-892b

microRNA set: Non-alcoholic fatty liver disease (NAFLD)
